Organism: Homo sapiens
Source: Probes & Drugs

Targets (19):
- FTL (ferritin light chain): biochemical pActivity 4.8
- LMNA (lamin A/C): biochemical pActivity 6.85
- MAPT (microtubule associated protein tau): biochemical pActivity 4.7
- HSD17B10 (hydroxysteroid 17-beta dehydrogenase 10): biochemical pActivity 4.8
- CYP2C9 (cytochrome P450 family 2 subfamily C member 9): biochemical pActivity 6.1
- HIF1A (hypoxia inducible factor 1 subunit alpha): biochemical pActivity 5.0
- ADORA3 (adenosine A3 receptor): biochemical pActivity 5.14
- CYP1A2 (cytochrome P450 family 1 subfamily A member 2): biochemical pActivity 4.8
- CYP2C19 (cytochrome P450 family 2 subfamily C member 19): biochemical pActivity 5.5
- CYP2D6 (cytochrome P450 family 2 subfamily D member 6 (gene/pseudogene)): biochemical pActivity 4.8
- OPRD1 (opioid receptor delta 1): biochemical pActivity 4.68
- ESR1 (estrogen receptor 1): agonist; biochemical pActivity 6.67; drug target
- ALOX15 (arachidonate 15-lipoxygenase): biochemical pActivity 4.75
- CYP3A4 (cytochrome P450 family 3 subfamily A member 4): biochemical pActivity 5.1
- TIMM10 (translocase of inner mitochondrial membrane 10): biochemical pActivity 4.59
- NR3C1 (nuclear receptor subfamily 3 group C member 1): biochemical pActivity 6.13
- ALOX12 (arachidonate 12-lipoxygenase, 12S type): biochemical pActivity 4.6
- GAA (alpha glucosidase): biochemical pActivity 4.55
- AMPC: biochemical pActivity 6.5

Compound: DIENESTROL
